Organism: Homo sapiens
Source: ChEA3 tissue library, osteoblast
Content: genes co-expressed with the factor in samples of this tissue

Co-expressed genes (300):
ZNF788P, PRELID2, ZNF876P, FCGR2A, FAM204A, DCLRE1C, DPH6, DLEU1, ZNF675, TBC1D31, SPCS1, AFG2A, CEP70, GTPBP8, MTPAP, LCORL, ZPR1, PRELID3B, AP002962.1, ZNF100, SACK1A, ZNF430, POC1B, H2BC17, DNAH14,
SUGT1, EIF2A, SCLT1, ACAP1, MRPS30, H2AC8, SFXN2, UGT1A1, GLRX5, RP11-709A23.2, H1-3, RNASEH2B, RNF2, GTPBP10, TYRO3P, H4C1, ZNF625, H2AC11, ZNF506, RP3-472M2.2, TADA2A, MEIOC, ZNF595, ACSM2B, ZRANB3,
IHO1, NUDT6, BRIX1, ZNF563, H2BC11, CYB5R4, MRPL42, RBBP8, TRDMT1, H2BC14, ARL17B, PPP1R26P1, BEST3, RARS1, HYKK, H1-2, RP11-8L18.2, RP4-597J3.1, TPH2, SLC22A25, ZNF519, TEX9, CCNH, CNTLN, ABHD1,
UBE3D, ZNF101, H2BC7, WDR89, PHF14, ZNF695, RGS9, AC007040.11, SFMBT1, MMS22L, PATE2, DSG3, CRLF3, GIMAP2, SIGLEC8, ZNF850, LRRC74BNL, SCG3, MRPL30, NRSN1, NEK4, ZNF250, CCDC18, CEP57, ZNF208,
SYAP1, AMN1, EFCAB11, ZNF43, SLC34A2, ZNF544, INO80C, MCUB, CCNC, GSTO2, EPPIN, H3C7, CCNB2P1, TP53AIP1, ZNF492, MKRN9P, IBA57, CTC-422A18.1, SLC3A1, CMSS1, ZNF680, PECR, NECAB1, RP11-2H8.4, ITGAX,
MTAP, IGHVII-28-2, RNF168, YAF2, SLF1, H1-1, ESRRG, RSRC1, MRRF, EFCAB5, CLPS, NME7, PCDHGA8, H3C11, PTBP2, SDCCAG8, ENPP7P8, TVP23C, CEP43, HBS1L, H3C13, HTR3B, SLC28A2, H4C11, SMIM8,
BBIP1, SPATA6L, GLRA3, MAB21L4, NDUFAF6, RP11-697N18.1, LCLAT1, BMP2KL, LCN15, ELF5, BEAN1, IZUMO1, CHCHD3, RAD17P2, CEP89, CASP6, RP11-123C21.3, RP11-106D4.3, H3C2, NDUFB1, CFAP251, VIL1, SLC2A3P4, H2AC16, RP11-617J18.1,
CCDC148, EID3, SLC16A10, CTSH, CTD-2540L5.9, LSR, H3C3, DNAL1, TAS2R18P, ZNF19, RP11-106E7.1, RP11-356I18.1, ELP4, SPAG16, LIN7C, RP11-358L22.2, HAUS6, ZNF93, H3C8, ZNF273, CGAS, MYO1F, H3C10, C16orf54, WDR74,
HOGA1, ODCP, SUZ12P1, DMC1, TATDN3, NSG1, RPE, AC016712.1, CAMK4, C8orf88, H3C1, WDR43, GSTZ1, AP004289.1, FBXO48, MIX23, RAD1, PRR34, RP11-705C15.2, TMEM78, CCDC138, NUP54, USP3, MAP3K13, RAB26,
ALG14, MED6, CCNB3P1, STPG4, OXNAD1, H3C15, H3C14, SUV39H2, SPATA7, TCF23, CWF19L2, NSMCE2, RP11-229P13.2, SLC25A53, RP11-365F18.3, CD6, RP11-160A9.3, KLF17, ITIH1, CCDC90B, RP11-174O3.3, H4C14, SLC25A21, TMEM170A, H2BC8,
MRPS22, TIPIN, RP11-58E21.1, GEMIN2, CDC20B, NFKBIL1, CEP57L1, CDKAL1, RP11-551L14.4, VSTM1, ZNF283, MTIF2, EEF1AKMT2, RAX2, CTD-2026D20.3, DRC9, RP11-507M3.1, C10orf67, CFAP299, FAM216A, PLEKHJ1, MEGF11, ZNF562, MTO1, GALM,
ANKLE1, EML6, UIMC1, CNOT7, MTHFD2L, CCDC38, C5orf34, IFT22, L3MBTL4, NPM1P11, AP4S1, NCMAP, MLF1, RRP8, EXOSC3, COA1, MAGOHB, SUCLG2, CSKMT, SPIB, PECAM1, FUT2, PPP5D1P, FARS2, PCGF6

Transcription factor: ZNF85 (zinc finger protein 85)
